Distal humeral metaphyseal irregularity
Homo sapiens, Human Phenotype Ontology gene annotations

Irregularity of the normally smooth surface of the metaphysis at the distal end of the humerus (at the elbow).

Identifier: HP:0003951
Synonyms: Irregular metaphyses of elbow; Irregular wide portion of elbow bone
Parent terms: is a Humeral metaphyseal irregularity; is a Abnormal elbow metaphysis morphology

Genes with this phenotype in their diseases (1):
- GNPNAT1 (glucosamine-phosphate N-acetyltransferase 1): rhizomelic dysplasia, Ain-Naz type (OMIM:619598, 1/1)
